# glaucomatous

Organism: Homo sapiens
Source: Harmonizome dataset GeneRIF Biological Term Annotations
Set type: biological term
Association: gene-biological term associations from literature-supported statements describing functions of genes
Measurement: association by literature curation

Genes (26):
- CXCR3 (C-X-C motif chemokine receptor 3)
- CSF2 (colony stimulating factor 2)
- NOS2 (nitric oxide synthase 2)
- EGFR (epidermal growth factor receptor)
- SERPINF1 (serpin family F member 1)
- CXCL12 (C-X-C motif chemokine ligand 12)
- TGM2 (transglutaminase 2)
- CAPN1 (calpain 1)
- RHOA (ras homolog family member A)
- CAV1 (caveolin 1)
- CAV2 (caveolin 2)
- BCL2 (BCL2 apoptosis regulator)
- BAX (BCL2 associated X, apoptosis regulator)
- TGFB1 (transforming growth factor beta 1)
- HYAL3 (hyaluronidase 3)
- AKR1C2 (aldo-keto reductase family 1 member C2)
- HAS2 (hyaluronan synthase 2)
- AKR1C3 (aldo-keto reductase family 1 member C3)
- GJA1 (gap junction protein alpha 1)
- AKR1C1 (aldo-keto reductase family 1 member C1)
- ANGPTL7 (angiopoietin like 7)
- C1QBP (complement C1q binding protein)
- LMX1B (LIM homeobox transcription factor 1 beta)
- GREM1 (gremlin 1, DAN family BMP antagonist)
- SRPX (sushi repeat containing protein X-linked)
- COCH (cochlin)
